quinone binding
Aspergillus nidulans FGSC A4, Gene Ontology annotations

Binding to a quinone, any member of a class of diketones derivable from aromatic compounds by conversion of two CH groups into CO groups with any necessary rearrangement of double bonds.

Identifier: GO:0048038
Parent terms: is a small molecule binding
Child terms with annotated genes: ubiquinone binding (3)
Aspect: molecular function
Evidence codes: IBA biological aspect of ancestor; IEA electronic annotation

Genes annotated directly: enables, IEA (8):
ANIA_08454, ANIA_02532, ANIA_01586, ANIA_07641, ANIA_04297, ANIA_11251, ANIA_02414, ANIA_05690

Genes annotated directly: enables, IBA (12):
ANIA_10308 ANIA_06918 ANIA_10005 ANIA_10933 ANIA_10169 ANIA_10122 ANIA_10690 ANIA_06450 ANIA_01822 ANIA_04186 ANIA_05373 ANIA_01886

Further genes annotated to more specific terms (3):
- ANIA_00896 (CybS family protein)
- ANIA_10642 (ubiquinone-binding COQ10-like protein)
- ANID_20008 (NADH-ubiquinone oxidoreductase subunit 4)
